Organism: Caenorhabditis elegans
Source: WormEnrichr library Coexpression Predicted GO Molecular Function 2018
Set type: genes predicted for the term from their co-expression with genes already linked to it

Genes (163):
eps-8, exc-7, unc-103, twk-31, lrp-1, klc-2, cfi-1, hif-1, pitp-1, dapk-1, let-756, egl-2, daf-19, ccb-1, acr-8, lgc-39, dlg-1, zfp-1, dlk-1, slo-1, alg-1, madd-2, gon-1, tmc-1, C14B9.2,
mig-10, cpna-1, vab-10, hda-4, che-3, blmp-1, camt-1, plc-1, mrp-1, inx-13, F54D1.6, lrk-1, pac-1, F43B10.1, syd-2, lin-14, unc-51, pan-1, gap-1, gck-4, bar-1, ptc-3, nab-1, unc-9, syg-2,
nkb-1, egl-44, mca-3, rga-9, kpc-1, kin-2, nep-2, inx-10, eef-1A.2, tub-2, ace-2, unc-49, soc-2, ketn-1, ttx-1, Y67D8C.9, myo-3, nhr-3, unc-68, aex-3, myrf-2, kin-36, gid-2, atf-2, mca-2,
unc-104, atgp-1, pde-6, cdk-14, rpm-1, inx-1, egl-30, cst-2, tag-343, sup-12, klp-3, zfh-2, unc-13, twk-11, magi-1, tpa-1, kin-20, asd-2, ptp-3, hbl-1, clip-1, egl-15, F47G4.4, tnt-3, lin-17,
saeg-1, sma-9, unc-43, tsp-14, unc-53, cest-16, T04B8.5, cca-1, tax-6, peb-1, grdn-1, unc-115, par-1, unc-2, aat-3, jmjd-3.1, F26A10.2, unc-10, ttyh-1, unc-36, abts-3, rga-2, unc-16, tmc-2, dgk-1,
ZC190.4, inx-5, unc-80, nhl-1, dnbp-1, sad-1, stn-1, acn-1, mbl-1, set-30, B0198.3, cpna-5, kin-29, unc-14, mlk-1, unc-18, kcc-2, unc-82, gap-2, twk-8, unc-73, daf-3, mig-15, ldb-1, ptrn-1,
gbb-1, plx-1, pat-4, sem-4, gsa-1, fut-8, F13D11.4, grh-1, rrc-1, klp-4, syd-1, egl-19, dep-1

Set: Rho guanyl-nucleotide exchange factor activity (GO:0005089)
